# condensed nuclear chromosome

Organism: Macaca mulatta
Source: Gene Ontology annotations
Aspect: cellular component
Evidence codes: IBA biological aspect of ancestor; IEA electronic annotation

A highly compacted molecule of DNA and associated proteins resulting in a cytologically distinct nuclear chromosome.

Genes annotated directly (6):
- BRCA1 (BRCA1 DNA repair associated): is active in, IBA | located in, IEA
- IHO1 (interactor of HORMAD1 1): is active in, IBA | located in, IEA
- PSMC3IP (PSMC3 interacting protein): is active in, IBA
- RAD50 (RAD50 double strand break repair protein): is active in, IBA
- RAD51 (RAD51 recombinase): is active in, IBA | located in, IEA
- SHOC1 (shortage in chiasmata 1): located in, IEA | is active in, IBA

Genes annotated directly: located in, IEA (32):
- KIFAP3 (kinesin associated protein 3)
- SMC2 (structural maintenance of chromosomes 2)
- SMC1B (structural maintenance of chromosomes 1B)
- NEK2 (NIMA related kinase 2)
- NOL6 (nucleolar protein 6)
- MSH4 (mutS homolog 4)
- RSPH1 (radial spoke head component 1)
- NCAPG (non-SMC condensin I complex subunit G)
- SUN2 (Sad1 and UNC84 domain containing 2)
- RCC1 (regulator of chromosome condensation 1)
- HORMAD1 (HORMA domain containing 1)
- RAD21L1 (RAD21 cohesin complex component like 1)
- MLH1 (mutL homolog 1)
- CCNB1IP1 (cyclin B1 interacting protein 1)
- SMC4 (structural maintenance of chromosomes 4)
- DNMT3L (DNA methyltransferase 3 like)
- AGO3 (argonaute RISC catalytic component 3)
- LRPPRC (leucine rich pentatricopeptide repeat containing)
- TTN (titin)
- TEX11 (testis expressed 11)
- RRS1 (ribosome biogenesis regulator 1 homolog)
- RAD21 (RAD21 cohesin complex component)
- STAG3 (STAG3 cohesin complex component)
- H3-4 (H3.4 histone, cluster member)
- NCAPG2 (non-SMC condensin II complex subunit G2)
- CDX2 (caudal type homeobox 2)
- ADD3 (adducin 3)
- REC8 (REC8 meiotic recombination protein)
- TOPBP1 (DNA topoisomerase II binding protein 1)
- H2AX (H2A.X variant histone)
- SYCP1 (synaptonemal complex protein 1)
- NIFK (nucleolar protein interacting with the FHA domain of MKI67)

Further genes annotated to more specific terms (29):
A0A5F7ZRD9 BLM BRCA2 C7H14orf39 FAM9B FAM9C FARSA FKBP6 HORMAD2 HUS1 KASH5 LOC703593 MEI4 PLK1 RAD1 RAD9A RAD9B RNF212 RNF212B SMC3 SYCE1 SYCE1L SYCE3 SYCP2 SYCP2L
SYCP3 SYN1 TEX12 WAPL

Identifier: GO:0000794
Parent terms: is a nuclear chromosome; is a condensed chromosome
Child terms with annotated genes: chiasma (1); recombination nodule (2); checkpoint clamp complex (4); synaptonemal structure (37)
